PMC10055287-media-6.xlsx-intersection Genes down-CORO6
Homo sapiens, Enrichr library Rummagene signatures

Study: PMC10055287
Set type: gene sets mined from supplementary tables of open-access papers
Resource: https://rummagene.com/

Labelled down (356):
AACS, AARSD1, AASDHPPT, ABCA5, ABCC8, ABCG4, ACADSB, ACAT2, ACTL6B, ADAM22, ADAM23, ADGRB3, AGBL4, AGK, AHI1, AMER3, AMPH, ANKMY2, ARHGEF3, ARMCX4, ASNS, ATG2B, ATL1, ATP1A3, ATP1B1,
ATP2B1, ATP5IF1, ATP6V1B2, ATP6V1D, ATP6V1E1, ATP6V1G2, ATP8A2, ATR, BCLAF1, BEX1, BEX2, BEX3, BEX4, BTBD8, BTF3L4, BZW2, C2CD5, CACNA2D3, CACNB4, CACNG8, CADPS, CALM2, CALY, CAMTA1, CAPS2,
CASD1, CCDC14, CCDC39, CD47, CDC40, CDC7, CDH12, CDH18, CDKL2, CFAP221, CHGA, CHGB, CKMT1A, CKMT1B, CLASP2, CLGN, CLSTN3, CMSS1, CNTNAP2, CNTNAP5, COX6C, CPNE9, CRYM, CSMD1, CSMD3,
CSRNP3, DCLK1, DCX, DDHD1, DDI2, DDX1, DDX24, DHX35, DMXL2, DNAJA2, DNM1, DNM1L, DOP1A, DOP1B, DPY19L2, DPY19L2P1, DPY19L2P2, DRP2, DYNC1I1, EBNA1BP2, EID1, ELOVL4, EML6, ENO2, EPB41L3,
EPM2AIP1, ERICH3, EXOSC9, FAM234B, FAM3C, FAR2, FARSB, FGF12, FGF14, FGF9, FLRT3, FN3K, FSTL5, FZD3, G3BP2, GABARAPL1, GABARAPL3, GABRA1, GABRB2, GABRG2, GAD2, GDAP1, GDPD1, GLB1L3, GOT1,
GOT2, GPATCH2, GPHN, GPI, GPR137C, GPR158, GPRASP1, GRIA2, GRIA3, GRIA4, GRIK2, GRIN1, GRIN2A, GRIP1, GRIPAP1, HARS1, HECW1, HERC1, HERC6, HLTF, HMG20A, HMGCR, HNRNPDL, HNRNPH2, HOOK1,
ICA1, ICA1L, INA, ISCU, KALRN, KCNH5, KCNIP4, KCNQ5, KIF3A, KIFAP3, KRT222, LANCL1, LGALS8, LMO7, LRFN5, LRP12, LRRC40, LRRC49, LRRTM4, MACROD2, MADD, MAGEE1, MAP7D2, MAPRE3, MCF2,
MDH1, MEF2C, MFN1, MON2, MPP1, MRPS25, NAP1L2, NAP1L3, NAP1L5, NAPG, NARS1, NBEA, NDFIP1, NDUFA10, NDUFAF7, NECAP1, NEFH, NEFM, NEK10, NEXMIF, NIPAL2, NIT2, NME1, NMNAT2, NOVA1,
NPTN, NQO2, NREP, NRXN3, NSF, NSG1, NUP42, NUP93, OAT, OPA1, ORC2, OSGEP, OTUD3, OXR1, PAK1, PARP2, PCDH11X, PCDH11Y, PCDHGC5, PCSK2, PCYOX1L, PDHA1, PDZD7, PEG3, PHTF1,
PJA2, PLK2, PMS2, PNMA2, PNMA3, PNMA8A, PNMA8B, POLR3F, PPIP5K2, PPL, PPME1, PPP1R2, PPP1R2B, PPP1R2P1, PPP3R1, PREPL, PRKCI, PRMT7, PRMT8, PRPF19, PRPS2, PRRT2, PSIP1, PSMA5, PTGES3L-AARSD1,
RAB2A, RAB3A, RABGAP1L, RASAL2, RASGRF1, RBFOX1, RCOR3, REEP1, RELCH, RGS4, RGS7, RLF, RNF128, RNMT, RPGRIP1L, RTF1, RUFY3, SACS, SCG2, SCG5, SCN1A, SCN2A, SCN8A, SDHA, SEMA3A,
SERPINI1, SETBP1, SKP1, SLC16A7, SLC23A2, SLC24A2, SLC25A12, SLC4A10, SLC4A8, SLC6A15, SLC8A1, SLC8A3, SLIT2, SNAP25, SNCB, SNURF, SOSTDC1, SPOCK1, SRP54, SRRM4, SSX2IP, STAT4, STMN1, STMN2, STRBP,
STX1B, STXBP1, STXBP5L, SUCLA2, SUGP2, SULF1, SULT4A1, SV2A, SV2C, SYP, SYT1, SYT2, TAFA2, TAGLN3, TARBP1, TBC1D30, TCEAL1, TCEAL3, TCEAL5, TCEAL7, TCERG1, TMEM14A, TMEM67, TMX3, TRANK1,
TRAPPC6B, TRMT9B, TTC21B, TTC33, TTC8, TUBA4A, TUBA8, TUBB3, TUSC3, UCHL1, UCHL5, UGGT2, UNC79, UNC80, USP33, VAMP1, VDAC3, VSNL1, WASF1, WDR75, XRCC5, YPEL4, YTHDC2, YWHAB, YWHAH,
YWHAZ, ZDBF2, ZNF25, ZNF280D, ZNF711, ZNF804A
